# GDP-fucose import into Golgi lumen

Organism: Canis lupus familiaris
Source: Gene Ontology annotations
Aspect: biological process
Evidence codes: IBA biological aspect of ancestor; IEA electronic annotation

The directed movement of GDP-fucose into the Golgi lumen. GDP-fucose is a substance composed of fucose in glycosidic linkage with guanosine diphosphate.

Genes annotated directly (1):
- SLC35C1 (solute carrier family 35 member C1): involved in, IBA; IEA

Identifier: GO:0036085
Synonyms: GDP-fucose import into Golgi; GDP-fucose transport across Golgi membrane; GDP-fucose transport into Golgi lumen
Parent terms: is a GDP-fucose transmembrane transport; is a cytosol to Golgi apparatus transport
